Disease: FLNC-related handgrip and calf weakness-distal myopathy
Species: Homo sapiens
Database: Orphanet rare diseases and associated genes
Description: Distal myopathy with posterior leg and anterior hand involvement, also named distal ABD-filaminopathy, is a neuromuscular disease characterized by a progressive symmetric muscle weakness of anterior upper and posterior lower limbs.
Identifier: ORPHA:63273
Parent terms: is a Autosomal dominant distal myopathy

Associated genes (1):
- FLNC (filamin C): disease-causing germline mutation(s), PMID:21620354
